Compound: FLUNARIZINE
Species: Homo sapiens
Database: DGIdb

Targets (9):
- ATAD5 (ATPase family AAA domain containing 5): DTC
- CACNA1A (calcium voltage-gated channel subunit alpha1 A): TTD
- CACNA1G (calcium voltage-gated channel subunit alpha1 G): blocker; GuideToPharmacology, TEND, TdgClinicalTrial
- CACNA1H (calcium voltage-gated channel subunit alpha1 H): blocker; GuideToPharmacology, TEND, TTD, TdgClinicalTrial
- CACNA1I (calcium voltage-gated channel subunit alpha1 I): blocker; GuideToPharmacology, TEND, TdgClinicalTrial
- CALM1 (calmodulin 1): TEND
- EHMT2 (euchromatic histone lysine methyltransferase 2): DTC
- GMNN (geminin DNA replication inhibitor): DTC
- HRH1 (histamine receptor H1): TEND, TdgClinicalTrial
